autosomal dominant intellectual developmental disorder 73
Xenopus laevis, Alliance of Genome Resources disease annotations

An autosomal dominant intellectual developmental disorder characterized by impaired intellectual development that ranges from mild to severe, speech delay, behavioral abnormalities, and nonspecific dysmorphic facial features that has material basis in heterozygous mutation in the TAF4 gene on chromosome 20q13.

Identifier: DOID:0061046
Synonyms: MRD73; T4ND; TAF4-RELATED DISORDERS; TAF4-related NDD; TAF4-related neurodevelopmental disorder
Parent terms: is a autosomal dominant intellectual developmental disorder
Evidence codes: IEA electronic annotation

Associated genes (2):
- taf4.L (TATA-box binding protein associated factor 4 L homeolog): implicated via orthology, IEA based on TAF4 (Hsa)
- taf4.S (TATA-box binding protein associated factor 4 S homeolog): implicated via orthology, IEA based on TAF4 (Hsa)
